TAK-632
Homo sapiens, Probes & Drugs

Targets (19):
- AURKB (aurora kinase B): inhibitor; biochemical pActivity 7.18
- BRAF (B-Raf proto-oncogene, serine/threonine kinase): inhibitor; biochemical pActivity 8.44; cellular pActivity 7.92
- CCNA2 (cyclin A2): biochemical pActivity 6.24
- CCNB1 (cyclin B1): biochemical pActivity 6.1
- CDK1 (cyclin dependent kinase 1): biochemical pActivity 6.1
- CDK2 (cyclin dependent kinase 2): biochemical pActivity 6.24
- CHEK1 (checkpoint kinase 1): biochemical pActivity 5.85
- FGFR3 (fibroblast growth factor receptor 3): inhibitor; biochemical pActivity 6.55
- GSK3B (glycogen synthase kinase 3 beta): biochemical pActivity 6.3
- IKBKB (inhibitor of nuclear factor kappa B kinase subunit beta): biochemical pActivity 5.43
- KDR (kinase insert domain receptor): biochemical pActivity 6.8
- MAP2K1 (mitogen-activated protein kinase kinase 1): cellular pActivity 5.43
- MAPK14 (mitogen-activated protein kinase 14): biochemical pActivity 6.22
- PDGFA (platelet derived growth factor subunit A): biochemical pActivity 6.21
- PDGFRB (platelet derived growth factor receptor beta): inhibitor; biochemical pActivity 6.92
- RAF1 (Raf-1 proto-oncogene, serine/threonine kinase): inhibitor; biochemical pActivity 9.06
- RIPK1 (receptor interacting serine/threonine kinase 1): inhibitor; biochemical pActivity 6.32
- RIPK3 (receptor interacting serine/threonine kinase 3): inhibitor; biochemical pActivity 6.98
- TEK (TEK receptor tyrosine kinase): biochemical pActivity 6.13
